arthrogryposis multiplex congenita-1
Rattus norvegicus, Alliance of Genome Resources disease annotations

An arthrogryposis multiplex congenita that has material basis in homozygous or compound heterozygous mutation in the LGI4 gene on chromosome 19q13.

Identifier: DOID:0080978
Synonyms: AMC1; AMCNMY; LGI4-RELATED CONDITION; neurogenic arthrogryposis multiplex congenita 1, with myelin defect; neurogenic arthrogryposis multiplex congenita, with myelin defect
Parent terms: is a arthrogryposis multiplex congenita
Evidence codes: IEA electronic annotation

Associated genes (1):
- Lgi4 (leucine-rich repeat LGI family, member 4): implicated via orthology, IEA based on LGI4 (Hsa)
